Structure: presumptive intervening zone
Species: Danio rerio
Database: Alliance of Genome Resources curated wild-type expression
Description: Embryonic structure that gives rise to the intervening zone.
Identifier: ZFA:0001342
Parent terms: is a anatomical entity; is a embryonic structure; part of posterior neural keel
Aspect: zebrafish anatomy

Genes expressed here (5):
- gli1 (GLI family zinc finger 1): (Gastrula:Bud, RNA in situ) PMID:18725518; (Segmentation:1-4 somites, RNA in situ) PMID:18725518
- her11 (hairy-related 11): (Gastrula:Bud, RNA in situ) PMID:40452564
- her5 (hairy-related 5): (Gastrula:Bud, RNA in situ) PMID:40452564
- myod1 (myogenic differentiation 1): (Segmentation:5-9 somites, RNA in situ) PMID:18725518
- pax2a (paired box 2a): (Segmentation:5-9 somites, RNA in situ) PMID:18725518; (Segmentation:1-4 somites, RNA in situ) PMID:18725518
